Organism: Saccharomyces cerevisiae S288C
Source: Gene Ontology annotations
Aspect: cellular component
Evidence codes: IBA biological aspect of ancestor

Genes annotated directly (3):
- BUR2 (Bur2p): part of, IBA
- CTK2 (Ctk2p): part of, IBA
- CTK1 (cyclin-dependent serine/threonine protein kinase CTK1): part of, IBA

Further genes annotated to more specific terms (1):
CTK3

GO term: cyclin/CDK positive transcription elongation factor complex
A transcription elongation factor complex that facilitates the transition from abortive to productive elongation by phosphorylating the CTD domain of the large subunit of DNA-directed RNA polymerase II, holoenzyme. Contains a cyclin and a cyclin-dependent protein kinase catalytic subunit.
Identifier: GO:0008024
Parent terms: is a transcription elongation factor complex; is a nuclear cyclin-dependent protein kinase holoenzyme complex; is a carboxy-terminal domain protein kinase complex
Child terms with annotated genes: CTDK-1 complex (3)
